# sphingolipid transfer activity

Organism: Aspergillus nidulans FGSC A4
Source: Gene Ontology annotations
Aspect: molecular function
Evidence codes: IEA electronic annotation

Removes a sphingolipid from a membrane or a monolayer lipid particle, transports it through the aqueous phase while protected in a hydrophobic pocket, and brings it to an acceptor membrane or lipid particle.

Genes annotated directly (1):
- npc2: enables, IEA

Further genes annotated to more specific terms (2):
- ANIA_05169 (uncharacterized protein)
- ANIA_03147 (GLTP domain-containing protein)

Identifier: GO:0120016
Parent terms: is a lipid transfer activity
Child terms with annotated genes: ceramide transfer activity (2)
